glutathione specific gamma-glutamylcyclotransferase activity
Macaca mulatta, Gene Ontology annotations

Catalysis of the reaction: glutathione = 5-oxoproline + L-cysteinylglycine.

Identifier: GO:0061928
Parent terms: is a amidine-lyase activity
Aspect: molecular function
Evidence codes: IBA biological aspect of ancestor; IEA electronic annotation

Genes annotated directly (2):
- CHAC2 (ChaC glutathione specific gamma-glutamylcyclotransferase 2): enables, IBA; IEA
- CHAC1 (ChaC glutathione specific gamma-glutamylcyclotransferase 1): enables, IBA; IEA
